Organism: Homo sapiens
Source: DisGeNET, all sources
Class: Disease or Syndrome

Score 0.3 or more (1):
RBM8A

Score 0.1 to 0.3 (3):
- SMOC1 (SPARC related modular calcium binding 1)
- GNRHR2 (gonadotropin releasing hormone receptor 2 (pseudogene))
- LIX1L-AS1 (LIX1L antisense RNA 1)

Score below 0.1, mostly text-mined (8):
THPO, ENG, HOXA10, HOXA11, HOXD11, JAK2, MPL, TGFB3

Disease: Thrombocytopenia-Absent Radius Syndrome
UMLS: C0175703
